Compound: flutamide
Species: Homo sapiens
Database: DSigDB
Evidence: PubChem bioassay activity

Targets (10):
- ABCB1 (ATP binding cassette subfamily B member 1)
- AR (androgen receptor): Potency 12.6497 uM; Ratio Potency (uM) 13.4481 uM; AR Potency (uM) 29.8493 uM; Potency 29.8493 uM
- CYP19A1 (cytochrome P450 family 19 subfamily A member 1): Potency 62.8753 uM
- CYP1A2 (cytochrome P450 family 1 subfamily A member 2)
- EHMT2 (euchromatic histone lysine methyltransferase 2): Potency 2.5119 uM
- ESR1 (estrogen receptor 1): ER Potency (uM) 27.644 uM; Potency 29.8493 uM; Potency 48.9662 uM; Potency 49.9437 uM
- INS (insulin)
- NFE2L2 (NFE2 like bZIP transcription factor 2): Potency 19.3312 uM; Potency 23.7083 uM; Ratio Potency (uM) 26.6011 uM; Ratio Potency (uM) 35.7211 uM
- NR1I2 (nuclear receptor subfamily 1 group I member 2): Potency 11.2202 uM
- TDP1 (tyrosyl-DNA phosphodiesterase 1): Potency 8.4144 uM; Potency 9.2 uM; Potency 11.2202 uM; Potency 11.5821 uM
